Organism: Bos taurus
Source: Gene Ontology annotations
Aspect: biological process
Evidence codes: IEA electronic annotation

Genes annotated directly (1):
- CASP7 (caspase 7): involved in, IEA

Further genes annotated to more specific terms (7):
- BAX (BCL2 associated X, apoptosis regulator)
- EBF4 (EBF family member 4)
- FAS (Fas cell surface death receptor)
- GLI3 (GLI family zinc finger 3)
- NFKBIZ (NFKB inhibitor zeta)
- RIPK1 (receptor interacting serine/threonine kinase 1)
- TNFRSF21 (TNF receptor superfamily member 21)

GO term: lymphocyte apoptotic process
Any apoptotic process in a lymphocyte, a leukocyte commonly found in the blood and lymph that has the characteristics of a large nucleus, a neutral staining cytoplasm, and prominent heterochromatin.
Identifier: GO:0070227
Parent terms: is a leukocyte apoptotic process
Child terms with annotated genes: B cell apoptotic process (3); T cell apoptotic process (4)
